Organism: Mus musculus
Source: miEAA, GO Annotations indirect mature

microRNAs (64):
mmu-miR-696, mmu-miR-9-5p, mmu-miR-665-3p, mmu-miR-1195, mmu-miR-19b-3p, mmu-miR-335-3p, mmu-miR-18a-5p, mmu-miR-205-5p, mmu-miR-17-5p, mmu-miR-344e-3p, mmu-miR-3473a, mmu-miR-21a-5p, mmu-miR-568, mmu-miR-19a-3p, mmu-miR-30e-5p, mmu-miR-149-5p, mmu-miR-7b-5p, mmu-miR-24-3p, mmu-miR-146a-3p, mmu-miR-1199-5p, mmu-miR-324-3p, mmu-miR-223-3p, mmu-miR-369-3p, mmu-miR-410-3p, mmu-miR-466j,
mmu-miR-466h-5p, mmu-miR-26a-5p, mmu-miR-687, mmu-miR-146a-5p, mmu-miR-23a-5p, mmu-miR-344d-3p, mmu-miR-329-3p, mmu-miR-466m-5p, mmu-miR-669m-5p, mmu-miR-466i-3p, mmu-miR-214-3p, mmu-miR-5135, mmu-miR-365-3p, mmu-miR-145a-5p, mmu-miR-148a-3p, mmu-miR-374b-5p, mmu-miR-3089-5p, mmu-miR-216a-5p, mmu-miR-181a-5p, mmu-miR-3082-5p, mmu-miR-139-5p, mmu-miR-466o-3p, mmu-miR-466f-5p, mmu-miR-301a-3p, mmu-miR-340-5p,
mmu-miR-466m-3p, mmu-miR-20a-5p, mmu-miR-26b-5p, mmu-miR-876-5p, mmu-miR-466q, mmu-miR-362-3p, mmu-miR-152-3p, mmu-miR-144-3p, mmu-miR-486a-5p, mmu-miR-499-5p, mmu-miR-217-5p, mmu-miR-494-3p, mmu-miR-466f-3p, mmu-miR-363-5p

microRNA set: regulation of cellular localization (GO:0060341)
